Gene list: REACTOME_FC_EPSILON_RECEPTOR_FCERI_SIGNALING
Species: Mus musculus
Database: MSigDB 2026.2.Mm, Reactome pathways
Description: Fc epsilon receptor (FCERI) signaling
Exact source: R-MMU-2454202

Members (210):
Ube2d2a, Psmc3, Nfatc2, Ighv1-84, Ighv1-64, Txk, Psmb1, Pdpk1, Ighv1-58, Plcg2, Jun, Vav3, Ighv8-4, Psmc1, Igll1, Ighv1-12, Igkv11-125, Iglc1, Ighv1-31, Ighv1-4, Lyn, Ighe, Ighv1-76, Ighv1-15, Rps27a,
Chuk, Ighv1-59, Vav1, Pik3r1, Ighv1-37, Psma7, Ighv8-9, Psmd6, Igkv8-21, Map2k7, Pak1, Ighv8-2, Ighv1-63, Ighv8-5, Psmd14, Psmb3, Psmd7, Ighv12-3, Calm2, Ighv8-12, Igkv20-101-2, Ighv1-62-2, Ikbkg, Uba52, Ighv1-69,
Ube2d1, Iglc2, Calm1, Traf6, Mapk3, Pak2, Ighv1-19, Ighv1-43, Ighv5-12, Ighv1-61, Ighv1-78, Ighv5-9, Ighv1-52, Lcp2, Ppp3cb, Ighv1-22, Ighv1-74, Ighv1-24, Igkv12-98, Ighv1-9, Ighv3-1, Ighv3-6, Ighv4-1, Ighv1-42, Igkv2-137,
Psmc2, Shc1, Nfkb1, Ighv1-81, Igkv13-85, Vav2, Psmd3, Map2k4, Adrm1, Igkv1-131, Lat, Uba52rt, Psmb2, Lat2, Mapk8, Skp1, Ighv1-20, Fbxw11, Ighv1-62-3, Ppp3ca, Ighv1-80, Ighv14-4, Psmd11, Ighv1-82, Ighv1-7,
Ighv1-67, Card11, Btk, Ighv1-39, Igkv1-132, Pik3ca, Ighv1-53, Ubb, Ighv3-8, Mapk10, Psma3, Ighv14-1, Ighv11-2, Malt1, Igkv2-109, Ube2n, Kras, Ighv5-9-1, Ighv5-12-4, Psmd13, Pik3cb, Psmd8, Ighv1-56, Ms4a2, Plcg1,
Tab1, Ighv1-18, Ighv1-23, Ighv1-85, Tab2, Prkcq, Hras, Ighv5-4, Pik3r2, Ighv8-8, Ighv14-3, Fcer1a, Ighv11-1, Ighv1-75, Igkv15-103, Ighv5-16, Psmb6, Ighv5-2, Ikbkb, Mapk1, Psmb7, Ighv1-77, Igkv13-84, Ighv3-5, Psmd1,
Ighv1-50, Psma6, Ubc, Cul1, Psma5, Grb2, Ighv1-71, Psmc4, Psmb4, Ighv1-47, Fos, Ighv8-13, Calm3, Ighv1-72, Psma4, Grap2, Ighv14-2, Ighv1-26, Ighv1-5, Psmc6, Ighv3-4, Ighv8-6, Rela, Igkv1-133, Igkv17-121,
Psma1, Syk, Map3k7, Ighv3-3, Tab3, Ighv1-16, Ighv5-6, Rac1, Igkv1-135, Psma2, Igkv1-35, Fcer1g, Ppp3r1, Ighv1-49, Ighv8-11, Ighv1-54, Psmc5, Igkv18-36, Ighv1-36, Psmd2, Itk, Ighv15-2, Ighv1-66, Psmb5, Ighv1-55,
Nfkbia, Psmd12, Mapk9, Ighv1-34, Nfatc3, Ube2v1, Cdc34, Ighv1-11, Sos1, Bcl10
